3'-5'-RNA exonuclease activity
Candida albicans SC5314, Gene Ontology annotations

Catalysis of the sequential cleavage of mononucleotides from a free 3' terminus of an RNA molecule.

Identifier: GO:0000175
Synonyms: 3'-5' exoribonuclease activity; 3'-5'-exoribonuclease activity
Parent terms: is a 3'-5' exonuclease activity; is a RNA exonuclease activity, producing 5'-phosphomonoesters
Child terms with annotated genes: poly(A)-specific ribonuclease activity (4)
Aspect: molecular function
Evidence codes: IBA biological aspect of ancestor; ISM sequence model

Genes annotated directly (1):
- CCR4 (CCR4-NOT core exoribonuclease subunit): enables, ISM PMID:21299651; IBA

Genes annotated directly: enables, IBA (8):
REX2, CAALFM_C112350WA, CAALFM_C404670CA, SSD1, RRP6, MSU1, CAALFM_C200690WA, CAALFM_C404140WA

Further genes annotated to more specific terms (3):
CAALFM_C602580WA, POP2, CAALFM_C109070WA
